Organism: Rattus norvegicus
Source: Rat Genome Database disease ontology annotations
Evidence codes: ISO sequence orthology

Genes annotated directly (2):
- Gbf1 (golgi brefeldin A resistant guanine nucleotide exchange factor 1): ISO from ClinVar PMID:25741868
- Pitx3 (paired-like homeodomain 3): ISO from OMIM; ISO from CTD PMID:15286169; ISO PMID:16565358

Disease: cataract 11 multiple types
A cataract that has material basis in heterozygous mutation in the PITX3 gene on chromosome 10q24.
Identifier: DOID:0110249
Synonyms: CPP4; CTPP4; CTRCT11; posterior polar cataract 11; posterior polar cataract 11 with microphthalmia and neurodevelopmental abnormalities; posterior polar cataract 4
Parent terms: is a autosomal dominant disease; is a autosomal recessive disease; is a cataract
